Organism: Mus musculus
Source: MSigDB 2026.2.Mm, GO biological process

Members (9):
- Agrn (agrin)
- Camk2d (calcium/calmodulin-dependent protein kinase II, delta)
- Commd1 (COMM domain containing 1)
- Drd3 (dopamine receptor D3)
- Fgf12 (fibroblast growth factor 12)
- Nedd4l (neural precursor cell expressed, developmentally down-regulated gene 4-like)
- Osr1 (odd-skipped related transcription factor 1)
- Pcsk9 (proprotein convertase subtilisin/kexin type 9)
- Stk39 (serine/threonine kinase 39)

Set: GOBP_NEGATIVE_REGULATION_OF_SODIUM_ION_TRANSMEMBRANE_TRANSPORT
negative regulation of sodium ion transmembrane transport
Exact source: GO:1902306
